Organism: Macaca mulatta
Source: Gene Ontology annotations
Aspect: biological process
Evidence codes: IEA electronic annotation

Genes annotated directly (2):
- KDM1A (lysine demethylase 1A): involved in, IEA
- L3MBTL3 (L3MBTL histone methyl-lysine binding protein 3): involved in, IEA

GO term: negative regulation of transcription initiation-coupled chromatin remodeling
Any process that stops, prevents or reduces the frequency, rate or extent of transcription initiation-coupled chromatin remodeling.
Identifier: GO:0160217
Parent terms: is a regulation of gene expression; is a negative regulation of chromatin organization
Regulates: negatively regulates transcription initiation-coupled chromatin remodeling
